Disease: episodic mitochondrial myopathy with optic atrophy and reversible leukoencephalopathy
Species: Xenopus laevis
Database: Alliance of Genome Resources disease annotations
Description: A multiple mitochondrial dysfunctions syndrome characterized by childhood onset of progressive muscle weakness and exercise intolerance, with episodic exacerbation, that has material basis in homozygous mutation in the FDX2 gene on chromosome 19p13. Additional more variable features include optic atrophy, reversible leukoencephalopathy, and later onset of a sensorimotor polyneuropathy.
Identifier: DOID:0070734
Synonyms: Episodic mitochondrial myopathy with or without optic atrophy and reversible leukoencephalopathy; MEOAL; MMDS8; Multiple mitochondrial dysfunctions syndrome 8
Parent terms: is a autosomal recessive disease; is a multiple mitochondrial dysfunctions syndrome; is a optic atrophy; is a mitochondrial myopathy; is a Leukoencephalopathies
Evidence codes: IEA electronic annotation

Associated genes (2):
- fdx2.S (ferredoxin 1-like S homeolog): implicated via orthology, IEA based on FDX2 (Hsa)
- fdx2.L (ferredoxin 1-like L homeolog): implicated via orthology, IEA based on FDX2 (Hsa)
